# Recurrent otitis media

Organism: Homo sapiens
Source: DisGeNET, all sources
Class: Disease or Syndrome

Score 0.1 to 0.3 (100):
- ACP5 (acid phosphatase 5, tartrate resistant)
- ACTL6A (actin like 6A)
- ADA (adenosine deaminase)
- BMP4 (bone morphogenetic protein 4)
- CD3D (CD3 delta subunit of T-cell receptor complex)
- CD3E (CD3 epsilon subunit of T-cell receptor complex)
- CD3G (CD3 gamma subunit of T-cell receptor complex)
- CD19 (CD19 molecule)
- CD79A (CD79a molecule)
- CD79B (CD79b molecule)
- LRBA (LPS responsive beige-like anchor protein)
- CDH1 (cadherin 1)
- COL2A1 (collagen type II alpha 1 chain)
- CR2 (complement C3d receptor 2)
- DHCR7 (7-dehydrocholesterol reductase)
- DLG1 (discs large MAGUK scaffold protein 1)
- DLX4 (distal-less homeobox 4)
- ATN1 (atrophin 1)
- ELN (elastin)
- BPTF (bromodomain PHD finger transcription factor)
- FCGR3A (Fc gamma receptor IIIa)
- FGFR3 (fibroblast growth factor receptor 3)
- FLNA (filamin A)
- DRC4 (dynein regulatory complex subunit 4)
- HYAL1 (hyaluronidase 1)
- IDS (iduronate 2-sulfatase)
- CFI (complement factor I)
- IGHM (immunoglobulin heavy constant mu)
- IL2RB (interleukin 2 receptor subunit beta)
- IRF6 (interferon regulatory factor 6)
- LBR (lamin B receptor)
- MGP (matrix Gla protein)
- MSX1 (msh homeobox 1)
- NFKB2 (nuclear factor kappa B subunit 2)
- PCYT1A (phosphate cytidylyltransferase 1A, choline)
- PLG (plasminogen)
- PSMD12 (proteasome 26S subunit, non-ATPase 12)
- PTCH1 (patched 1)
- PTPN11 (protein tyrosine phosphatase non-receptor type 11)
- NECTIN1 (nectin cell adhesion molecule 1)
- RAC1 (Rac family small GTPase 1)
- RELB (RELB proto-oncogene, NF-kB subunit)
- DPF2 (double PHD fingers 2)
- RPL11 (ribosomal protein L11)
- SMARCD2 (SWI/SNF related BAF chromatin remodeling complex subunit D2)
- SPAG1 (sperm associated antigen 1)
- SRY (sex determining region Y)
- MAP3K7 (mitogen-activated protein kinase kinase kinase 7)
- TCF3 (transcription factor 3)
- TPP2 (tripeptidyl peptidase 2)
- UBB (ubiquitin B)
- KDM6A (lysine demethylase 6A)
- KMT2D (lysine methyltransferase 2D)
- NAA10 (N-alpha-acetyltransferase 10, NatA catalytic subunit)
- TP63 (tumor protein p63)
- DNAH11 (dynein axonemal heavy chain 11)
- UNC119 (unc-119 lipid binding chaperone)
- ARHGAP29 (Rho GTPase activating protein 29)
- DEAF1 (DEAF1 transcription factor)
- SDCCAG8 (SHH signaling and ciliogenesis regulator SDCCAG8)
- SRCAP (Snf2 related CREBBP activator protein)
- POLR3A (RNA polymerase III subunit A)
- TNFRSF13B (TNF receptor superfamily member 13B)
- HAAO (3-hydroxyanthranilate 3,4-dioxygenase)
- DNAAF11 (dynein axonemal assembly factor 11)
- IL17RA (interleukin 17 receptor A)
- SETD2 (SET domain containing 2, histone lysine methyltransferase)
- BLNK (B cell linker)
- ICOS (inducible T cell costimulator)
- SH3KBP1 (SH3 domain containing kinase binding protein 1)
- MLXIPL (MLX interacting protein like)
- ZMYND10 (zinc finger MYND-type containing 10)
- HYDIN (HYDIN axonemal central pair apparatus protein)
- BCOR (BCL6 corepressor)
- DNAAF5 (dynein axonemal assembly factor 5)
- CCDC40 (coiled-coil domain 40 molecular ruler complex subunit)
- ODAD2 (outer dynein arm docking complex subunit 2)
- SLC35C1 (solute carrier family 35 member C1)
- CFAP298 (cilia and flagella associated protein 298)
- KIF15 (kinesin family member 15)
- GRHL3 (grainyhead like transcription factor 3)
- BACH2 (BACH transcriptional regulator 2)
- NSD1 (nuclear receptor binding SET domain protein 1)
- DNAI2 (dynein axonemal intermediate chain 2)
- GNPTAB (N-acetylglucosamine-1-phosphate transferase subunits alpha and beta)
- USB1 (U6 snRNA biogenesis phosphodiesterase 1)
- EHMT1 (euchromatic histone lysine methyltransferase 1)
- WDR26 (WD repeat domain 26)
- JAGN1 (jagunal vesicle mediated transporter 1)
- ZNF341 (zinc finger protein 341)
- DRC2 (dynein regulatory complex subunit 2)
- DRC1 (dynein regulatory complex subunit 1)
- ODAD1 (outer dynein arm docking complex subunit 1)
- ADAT3 (adenosine deaminase tRNA specific 3)
- TNFRSF13C (TNF receptor superfamily member 13C)
- ODAD3 (outer dynein arm docking complex subunit 3)
- DNAAF1 (dynein axonemal assembly factor 1)
- A2ML1 (alpha-2-macroglobulin like 1)
- GAS2L2 (growth arrest specific 2 like 2)
- RNU4ATAC (RNA, U4atac small nuclear)

Score below 0.1, mostly text-mined (20):
DEFB4A, FUT2, IL1B, IL6, MBL2, MUC5AC, PIK3CD, SLC11A1, TLR4, TNF, SPAG11B, DEFB103B, DEFB104A, DEFB107A, MIR146A, DEFB103A, DEFB107B, DEFB104B, SPAG11A, DEFB4B

UMLS: C0747085
